# Wolfram syndrome 1

Organism: Homo sapiens
Source: Alliance of Genome Resources disease annotations
Evidence codes: IAGP association of genotype and phenotype; IEA electronic annotation

An autosomal recessive disease that is characterized by diabetes mellitus, optic atrophy, and deafness as well as various other possible disorders and has material basis in autosomal recessive inheritance of homozygous or compound heterozygous mutation in the WFS1 gene on chromosome 4p16.1.

Associated genes (1):
- WFS1 (wolframin ER transmembrane glycoprotein): implicated via orthology, IEA based on Wfs1 (Mmu), wfs1 (Dme) | implicated, IAGP

Identifier: DOID:0110629
Synonyms: diabetes mellitus AND insipidus with optic atrophy AND deafness; WFS1
Parent terms: is a autosomal recessive disease; is a Wolfram syndrome
